Organism: Homo sapiens
Source: miEAA, miRTarBase mature

microRNAs (2):
hsa-miR-16-5p, hsa-miR-335-5p

microRNA set: GLS2
